Potassium (K)
Therapeutic Target Database, successful target



Drugs by highest clinical status
Approved: Sodium zirconium cyclosilicate (binder); Patiromer calcium (binder)
